# PD230184

Organism: Homo sapiens
Source: Probes & Drugs

Targets (9):
- HPGD (15-hydroxyprostaglandin dehydrogenase): biochemical pActivity 4.6
- MEN1 (menin 1): biochemical pActivity 5.3
- KDM4E (lysine demethylase 4E): biochemical pActivity 4.45
- FFP: biochemical pActivity 4.7
- KMT2A (lysine methyltransferase 2A): biochemical pActivity 5.3
- FBXO3 (F-box protein 3): biochemical pActivity 5.35
- ALDH1A1 (aldehyde dehydrogenase 1 family member A1): biochemical pActivity 4.8
- MAPT (microtubule associated protein tau): biochemical pActivity 4.88
- TGR: biochemical pActivity 4.65
